Transcription factor: ZNF497 (zinc finger protein 497)
Species: Homo sapiens
Database: ChEA3 tissue library, urinary
Content: genes co-expressed with the factor in samples of this tissue

Co-expressed genes (300):
NAIF1 ZFHX2 KLF2P4 SLC25A41 OSBPL6 CCT6A2P AC007969.5 HNRNPLP2 SOCS5P4 EEF1A1P29 SBF1P1 ZNF771 AC019109.1 ACTN4P1 RP11-700P18.1 CTB-52I2.4 RYKP1 RPL3P9 BORCS8 ATF4P1 ATF4P2 FOXN3P1 RP4-764D2.1 RP11-618P17.4 BRD1
RPS19P1 TNRC18P2 ZKSCAN4 EFCAB14P1 H2BC26 AHCYP2 XPO6P1 RP5-966M1.4 RP11-454H13.1 PARP1P1 PAQR9 HNRNPH1P2 ATP2B3 EEF1A1P38 GRID1 RP11-274J2.1 RP11-364L4.1 BTBD6P1 CTD-2620I22.2 TLE3 RP11-544A12.5 GAPDHP63 PFN1P1 RBM8B PRMT1P1
LEP RP11-603B24.2 RP11-722G7.1 AC109631.1 GRK6P1 XPOTP1 RP11-446E9.1 RP11-124D2.7 EEF1A1P7 INPP5E SH3GL1P2 RP5-934G17.6 RP11-567G24.1 TLK1P1 PTMAP1 RPS4XP20 HSP90AB7P ADCY9 THUMPD3P1 RP11-80H5.5 RP11-506H20.2 RP11-350E12.5 RP11-173G21.1 SYT5 USP8P1
CTC-273B12.7 RP11-472B18.1 PRPF38AP1 DHX9P1 C2CD2L KRT18P4 RP11-382D8.5 PTBP1P RD3 AC087163.2 HNRNPA1P43 HNRNPA3P1 CTC-325H20.7 NUS1P1 RPL7P57 NRF1 RP11-77P16.1 ABCF2P1 ENTR1P2 AC073065.3 CTB-85P21.1 RP11-286H14.4 RNF5P1 RAP1BP1 CTD-2102P23.1
CBX3P4 SNX19P2 CTD-2061E19.1 RP11-386M24.4 RPS16P9 DPP3P1 ABHD17AP4 UBA52 ACTBP11 CTD-2538A21.1 RP11-347H15.2 KLHL32 RP11-78H18.2 UBA52P5 RPL24P4 SEPHS1P4 ACTG1P17 NPM1P6 PA2G4P2 HS6ST1P1 EEF1A1P17 CBX3P5 RPL7AP66 EEF1A1P27 PKMP1
OLA1P1 AC006116.22 RP5-1041C10.3 WDR82P2 IPO7P2 PSMC1P10 VDAC1P10 HNRNPA3P2 RP11-325P15.2 HMGB3P6 FKBP1C CTC-398G3.2 RP11-51O6.1 STXBP5L TNPO1P3 VTI1BP1 RPS4XP3 CTC-756D1.1 RP11-807E13.3 RP11-641A6.5 PNLIPRP1 RP11-471G13.2 PNKDP1 AKAP17BP RPS17P2
RP11-574F21.3 RP11-367O10.1 RP11-434I12.5 CTC-448F2.3 AC064850.4 COP1P1 RP11-161H23.10 AC009502.1 CTA-714B7.4 ANP32BP3 DDX19A RP11-549B18.3 SUB1P1 AIMP1P1 MEIOSIN CTD-2643K12.1 RP11-313E4.1 HNRNPH1P3 RP11-555H23.1 RP11-164H5.1 RP11-305L7.5 UBBP4 RP11-126D17.1 RP11-804H8.5 RP11-438L7.3
RP11-129H15.4 DYRK1B RPL4P3 RP11-672L10.5 BEND3P2 RP11-481K9.4 DPP3P2 DPH3P1 RP11-157J24.1 RP11-214N15.5 POTEJ NPM1P8 FCF1P4 RAD54L2 RP11-267N12.2 CTB-95D12.1 RP11-447H19.1 BTF3L4P3 PGAM1P2 RP11-329A14.2 RP11-3M1.3 AC079305.5 AC002056.3 RP11-956A19.1 C1DP2
ACTBP2 RP4-580O19.2 ELL2P1 NUCLEOLINP2 RPS4XP10 RP6-218J18.2 RP11-92C4.4 EEF1B2P2 HNRNPA1P18 RPL7AP38 VWA8P1 RP5-837J1.1 AC114755.4 AC111200.7 RP11-343B5.1 CYP2D7 SERBP1P6 AC009413.2 CLUHP6 RP13-75G22.1 SERPINH1P1 AC108039.1 SUCLA2P3 RP11-164N20.2 DNAJB1P1
RP11-467L13.4 PABPC1P10 RP11-54O7.10 PHOX2A RP11-543B16.2 RP11-603K19.1 RP11-166J22.1 GOT2P2 LETM1P2 ACTG1P9 RP11-490K7.1 RPL36AP6 AC005795.1 RP11-322A17.1 RP5-836E8.1 RP11-265B8.5 RP11-1012A1.7 SUCLG2P2 RP11-51L5.5 HMGB3P31 RP11-389O22.4 RP11-369G6.2 NUCKS1P1 PIN4P1 RPL17P51
RBMY2FP CAMK1 IPO8P1 RP3-467N11.2 TCP1P1 RANP4 RPL35P5 EIF3LP3 RP11-488L18.1 RPL10P1 RPLP1P11 EEF1A1P16 RPL34P33 RP11-74E24.2 RPL17P20 ZNF625 PAICSP2 TUBB8 HMGB1P12 RP11-58A17.2 RPL29P24 TUBB4BP7 PTMAP8 CTC-512J14.7 VDAC1P2
RPL36AP21 CHCHD4P4 GAPDHP65 KRT8P10 TRIM34 RP1-28C20.1 RP11-229A12.2 RNF103-CHMP3 EIF3EP1 CCT5P1 RP6-29D12.3 RP11-967K21.2 RP11-585F1.8 CTBP2P7 RPL19P14 CHCHD3P3 RP11-746M1.8 AC017079.3 RP4-775C13.1 AC099535.4 CROCCP1 RPS7P6 RP11-524L6.2 POLR2J4 RIOK3P1
